# H3K27me3 H1-hESC hg19

Organism: Homo sapiens
Source: Enrichr library ENCODE Histone Modifications 2015
Set type: genes marked by a histone modification in a cell type, from ChIP-seq
Resource: http://genome.ucsc.edu/ENCODE/downloads.html

Genes (2000):
A4GALT, AADAT, ABAT, ABCA17P, ABCA2, ABCA3, ABCB4, ABCC13, ABCC3, ABCC4, ABCC8, ABHD12B, ABHD14A, ABHD14A-ACY1, ABHD15, ABHD6, ABLIM3, ACADL, ACAN, ACHE, ACOT12, ACOT4, ACOT6, ACP5, ACP7,
ACSL6, ACSS1, ACTC1, ACTL9, ACTN2, ACVRL1, ADA, ADAM11, ADAM12, ADAM30, ADAM33, ADAM8, ADAMTS12, ADAMTS14, ADAMTS16, ADAMTS17, ADAMTS5, ADAMTS8, ADAMTSL3, ADAMTSL4, ADAP1, ADARB1, ADARB2-AS1, ADCY1, ADCY5,
ADCY8, ADGRA1, ADGRE5, ADGRG2, ADGRG6, ADM2, ADORA2B, ADPRH, ADRA1A, ADRA1B, AFAP1L1, AFF2, AGO1, AGPAT2, AHCY, AHCYL1, AIFM2, AIRE, AJAP1, AJUBA, AK4, AK5, AKAIN1, AKR1E2, AKR7A3,
ALDH1L1, ALDOA, ALKAL1, ALKAL2, ALKBH2, ALOX12, ALOX15B, ALOX5, ALOXE3, ALS2CL, ALX3, AMDHD1, AMIGO2, ANGPT1, ANGPTL4, ANK1, ANKDD1A, ANKH, ANKLE1, ANKMY1, ANKRD18B, ANKRD18DP, ANKRD30BL, ANKRD34C, ANKRD44,
ANKRD46, ANKRD53, ANKRD6, ANKRD65, ANO2, ANPEP, ANTXR2, ANXA3, ANXA4, APBA1, APBB1IP, APC2, APCDD1, APCDD1L, APH1B, APLP1, APOBR, APPL2, AQP3, AQP7P1, ARAP2, ARFGAP3, ARHGAP10, ARHGAP20, ARHGAP22,
ARHGAP24, ARHGAP31, ARHGAP36, ARHGAP40, ARHGAP6, ARHGDIG, ARHGEF1, ARHGEF17, ARHGEF3, ARHGEF4, ARL5C, ARMC3, ARMH4, ARRB1, ARTN, ASB13, ASIC3, ASIC4, ASPG, ASPNAT, ATOH7, ATP10A, ATP2B2, ATP2C2, ATP6V0E2,
ATP8A2, ATP8B1, ATP8B3, AVPR1B, B3GALNT1, B3GNT3, B3GNT5, B4GALNT2, B4GALNT3, B4GALT1, BAALC, BACE2, BAHCC1, BATF3, BBS5, BCL2, BCL2L10, BCR, BDH1, BDNF, BEAN1, BEND4, BGN, BHLHE41, BICC1,
BICDL2, BID, BIN1, BMAL1, BMAL2, BMP3, BMP6, BMP8A, BMPER, BMPR1B, BNC1, BNIP3, BOC, BOLL, BPIFC, BRF1, BRINP1, BRME1, BSND, C10orf67, C12orf56, C14orf132, C14orf39, C15orf61, C16orf86,
C17orf100, C18orf63, C19orf33, C1orf115, C1orf94, C1QL1, C1QL3, C1QTNF12, C1QTNF2, C1QTNF4, C1R, C2CD4B, C2CD4C, C2orf72, C3orf80, C4orf36, C7orf57, C8orf34, C9orf50, CA13, CA3, CA4, CA8, CA9, CABP7,
CACNA1B, CACNA1C, CACNA1D, CACNA2D3, CACNB2, CACNG2, CACNG3, CACNG4, CACNG6, CADM4, CADPS, CALB2, CALCB, CALCR, CALHM6, CAMK1, CAMP, CAND2, CARD10, CARNS1, CARTPT, CASKIN1, CASR, CAV3, CBLN4,
CBR3, CC2D1A, CCDC110, CCDC126, CCDC14, CCDC170, CCDC177, CCDC178, CCDC184, CCDC185, CCDC3, CCDC33, CCDC50, CCDC68, CCDC85B, CCDC87, CCKBR, CCN3, CCNA1, CCNP, CCSER1, CD177, CD300A, CD302, CD34,
CD37, CD38, CD40, CD44, CDC27, CDC42EP1, CDC42EP2, CDCP1, CDH13, CDH15, CDH22, CDH3, CDHR1, CDIP1, CDK5R2, CDK6, CDKL1, CDRT15P3, CEACAM8, CEBPA, CELF6, CELSR1, CEP170B, CEP19, CEP85,
CFAP100, CFAP276, CFAP300, CFAP58, CFAP74, CFAP77, CFAP97D1, CFD, CFTR, CH25H, CHAD, CHCHD6, CHCT1, CHGB, CHL1, CHN2, CHRNB2, CHST15, CHST3, CHST6, CHST8, CHSY3, CIMIP2C, CIZ1, CKLF,
CKLF-CMTM1, CKM, CLBA1, CLCN2, CLCNKA, CLDN1, CLDN11, CLDN5, CLEC11A, CLEC2L, CLIC6, CLIP4, CLMB, CLMP, CLTB, CLUH, CLVS2, CLXN, CMTM2, CMTM7, CMTM8, CNFN, CNIH3, CNOT6L, CNR1,
CNTD1, CNTN4, CNTN5, CNTNAP5, COA3, COCH, COL11A1, COL14A1, COL19A1, COL1A1, COL23A1, COL25A1, COL5A3, COL6A5, COL9A3, COLEC12, COLGALT1, COLGALT2, COPZ2, CORIN, CORO2B, COX6A2, COX6B2, CPE, CPED1,
CPLANE1, CPLX3, CPNE2, CPNE4, CPNE8, CPNE9, CPT2, CPVL, CPXM2, CR1, CR2, CRABP1, CRACDL, CRACR2A, CREG2, CRH, CRIP3, CRISPLD2, CRLF1, CRMA, CROT, CRPPA, CRYM, CSF1, CSPG4,
CSPG5, CSRP1, CST6, CTDSP1, CTNND2, CTSL3P, CTXN2, CWH43, CXCL1, CXCL12, CXCL2, CXCL5, CXCR4, CYFIP2, CYGB, CYP2J2, CYP2U1, CYP4X1, CYP7B1, DAAM1, DAB1, DACH2, DACT1, DAPK2, DBNDD2,
DBX2, DCAF12L2, DCBLD1, DCLK1, DDAH1, DDHD2, DDIT4L, DDX25, DDX60L, DEGS2, DENND1A, DENND1B, DENND5B, DEUP1, DGAT2, DGKD, DGKG, DGKH, DGKI, DGKK, DHRS7, DHX40, DIABLO, DIPK1C, DIRAS2,
DIRAS3, DISP3, DKK2, DLEU7, DLK1, DLK2, DMRT2, DNAAF11, DNAH10, DNAH11, DNAH2, DNAH8, DNAI2, DNAJA4, DNAJB8-AS1, DNAJC15, DNAJC6, DNLZ, DOC2B, DOC2GP, DOCK10, DOCK2, DOCK5, DOCK8, DOCK8-AS1,
DOCK9, DPEP3, DPP7, DPY19L2, DPY19L2P2, DPY19L2P4, DRAM1, DRD1, DRD2, DRD4, DRD5, DSC3, DSCAM, DTX3L, DUSP15, DUSP2, DUSP26, DUSP4, DUSP8, DYDC1, DYDC2, DYNLT5, EBF3, ECEL1P2, ECHDC1,
ECHDC2, ECRG4, ECT2L, EDN1, EDN3, EDNRA, EEF1DP3, EEFSEC, EFCAB13, EFCC1, EFEMP2, EFNA4, EGFL6, EGFLAM, EGFR, EHBP1L1, EIF5A2, ELAPOR1, ELAVL3, ELF4, ELMOD1, ELOVL5, EMILIN2, EMILIN3, EML6,
ENHO, ENPP1, ENTPD3, ENTREP1, EOMES, EPB41, EPB41L2, EPB41L3, EPDR1, EPHA3, EPHA4, EPHA5, EPHA6, EPHA8, EPHX1, EPHX4, EPN3, EPO, EPS8, EPSTI1, EREG, ERICH3, ERICH6B, ERN2, ERO1A,
ERVMER34-1, ESX1, ESYT3, ETNK2, ETNPPL, ETV7, EVA1C, EVC2, EXOC3L2, F13A1, FA2H, FABP3, FAIM, FAIM2, FAM110D, FAM114A1, FAM120A2P, FAM120B, FAM135B, FAM162B, FAM167A, FAM184B, FAM20A, FAM20C, FAM215A,
FAM217B, FAM24B, FAM24B-CUZD1, FAM3B, FAM43A, FAM47E-STBD1, FAM81A, FAS, FBLN2, FBLN5, FBP1, FBXL16, FBXO15, FBXO39, FBXO4, FBXO41, FBXO44, FGD3, FGF10, FGF11, FKTN, FLJ16779, FLJ35024, FLJ36777, FLJ42351,
FLJ43390, FLJ43879, FLNA, FLNC, FLT3, FMN1, FMNL1, FNDC8, FOSB, FOSL1, FOXD4L1, FOXD4L6, FOXF2, FOXI2, FOXL2, FOXL2NB, FOXN4, FOXRED2, FREM3, FRMD3, FRMD4B, FRMD8, FRMPD1, FRMPD4, FRRS1L,
FSCN1, FSTL3, FUCA1, FURIN, FXYD5, FXYD6, FXYD6-FXYD2, FZD1, FZD6, FZD8, GAB3, GABBR2, GABRA2, GABRD, GABRE, GAD2, GADD45G, GADL1, GAL, GALNT10, GALNT14, GALNT16, GALNT17, GALNT18, GALNT5,
GALNT9, GALNTL6, GALR3, GAPDHS, GAS2, GAS2L3, GAS6, GASK1A, GBGT1, GBX2, GCGR, GCKR, GCOM1, GFI1B, GFRA3, GGACT, GGH, GGT7, GHSR, GIMAP1, GIMAP1-GIMAP5, GIMAP8, GIPC2, GIPC3, GJA3,
GJB6, GLB1L2, GLP1R, GLRB, GLS2, GLT1D1, GLT8D2, GMNC, GNAL, GNAZ, GNG11, GNG12, GNMT, GNPDA2, GOLGA7B, GOLGA8A, GOLM1, GPAT3, GPC5, GPHA2, GPM6A, GPNMB, GPR135, GPR139, GPR148,
GPR158, GPR26, GPR27, GPR39, GPR61, GPR62, GPR68, GPR84, GPRC5A, GPRC5C, GPRIN2, GPRIN3, GPX7, GRB10, GREB1L, GREP1, GRHL1, GRIA3, GRIA4, GRID1, GRID2, GRIK1, GRIN2A, GRIN2B, GRIN3A,
GRIN3B, GRM1, GRM5, GRM6, GRM7, GSAP, GSC2, GSTM3, GSTO1, GSX2, GUCY1A1, GUCY1B1, GYPC, HAAO, HADH, HAGHL, HAP1, HAPLN1, HAPLN4, HAR1A, HAS2-AS1, HBZ, HCG4, HCK, HCN4,
HCRTR1, HDAC9, HDHD5-AS1, HENMT1, HEPACAM, HEPN1, HERC3, HERC6, HEY2, HHIPL1, HIC1, HID1, HILPDA, HLA-H, HLF, HLTF, HMGCLL1, HORMAD2, HPCA, HPGD, HPS3, HPSE, HRH2, HS6ST3, HSD52,
HSPA12A, HSPA4L, HSPA6, HSPA7, HSPB1, HTATIP2, HTR1A, HTR2C, HTR5A, HTRA1, HTRA4, HYI, ICAM1, IDNK, IFIH1, IFT81, IGDCC4, IGFBP5, IGFBP6, IGFBP7, IGFL4, IGSF11, IKZF1, IKZF3, IL10RA,
IL11, IL12RB2, IL13, IL15, IL17C, IL27RA, IL6R, IL7, ILDR2, INA, INPP1, INPP4B, INSM2, INTS4P1, IRAK2, IRAK3, IRX1, ISM2, ITGA5, ITGA8, ITGA9, ITGB3, JAK3, JAKMIP1, JAM2,
JCAD, JHY, JUNB, KAT6A, KCNA1, KCNA3, KCNA5, KCNA6, KCNC1, KCND3, KCNG1, KCNH6, KCNH8, KCNIP4, KCNJ10, KCNJ2, KCNJ2-AS1, KCNJ3, KCNJ5, KCNJ8, KCNK13, KCNK3, KCNK6, KCNK9, KCNMA1,
KCNMB2, KCNN1, KCNQ3, KCNQ5, KCNS2, KCNT1, KCNV1, KCTD12, KDELR3, KDM6B, KIAA0040, KIAA1217, KIAA1755, KIF17, KIF19, KIF21A, KIFC3, KIT, KL, KLF1, KLF14, KLF4, KLHDC1, KLHDC7B, KLHL15,
KLHL2, KLHL29, KLHL33, KLHL35, KLHL36, KLK7, KREMEN1, KRT7, KRT71, KRT72, KRTAP5-11, KY, LACTB2, LAD1, LAMA3, LAMC2, LAMC3, LAMP3, LARGE2, LBH, LCLAT1, LCN15, LDAF1, LDHA, LDHC,
LDLRAD4, LEFTY1, LEKR1, LGALS12, LGALS3, LGALS8-AS1, LGR5, LHCGR, LHFPL3, LHFPL4, LHFPL6, LHX5, LHX9, LIMD1, LIN7A, LINC-PINT, LINC00310, LINC00473, LINC00475, LINC00485, LINC00574, LINC00954, LINC01512, LINC01558, LINC02716,
LINC02872, LINC02897, LINC02908, LINC03042, LINGO3, LIPG, LMTK3, LMX1A, LOC100126784, LOC100128071, LOC100128239, LOC100128264, LOC100130581, LOC100130855, LOC100131176, LOC100131366, LOC100131551, LOC100132111, LOC100132891, LOC100134368, LOC100144602, LOC100190938, LOC100192426, LOC100286979, LOC100287177,
LOC100287482, LOC100288181, LOC100288432, LOC100288524, LOC100288748, LOC100288974, LOC100302640, LOC100505483, LOC100505622, LOC100505715, LOC100505738, LOC100506068, LOC100506394, LOC100506686, LOC100507043, LOC100507064, LOC100507589, LOC100652846, LOC100859930, LOC113230, LOC145216, LOC145845, LOC149134, LOC149950, LOC155060,
LOC200726, LOC221442, LOC253962, LOC254099, LOC255130, LOC283050, LOC283143, LOC284276, LOC284648, LOC284798, LOC285484, LOC339529, LOC344595, LOC375190, LOC375295, LOC386597, LOC388630, LOC389023, LOC389791, LOC392232, LOC399815, LOC400456, LOC400940, LOC439990, LOC440896,
LOC442497, LOC643037, LOC643201, LOC644189, LOC644248, LOC644554, LOC645206, LOC646999, LOC647323, LOC648809, LOC653486, LOC728012, LOC728392, LOC728643, LOC728739, LOC729506, LOC729678, LOC730091, LOC91149, LONRF2, LOX, LOXL4, LPAR1, LPAR3, LRFN2,
LRFN5, LRP2, LRRC10B, LRRC15, LRRC25, LRRC3, LRRC34, LRRC38, LRRC52, LRRC56, LRRC8E, LRRFIP1, LRRK2, LTBR, LUZP2, LVRN, LY6H, LY6K, LY75, LY75-CD302, LYPD3, LYPD6B, LYSMD2, MAB21L2, MACROH2A1,
MADCAM1, MAFB, MAFF, MAGI2, MAL, MAMDC2, MAMLD1, MAN2A2, MANEAL, MAOA, MAOB, MAP10, MAP1A, MAP2, MAP3K15, MAP3K20, MAP3K5, MAP6, MAP7D2, MAPK12, MAPK13, MAPK4, MAPK8IP1, MARCHF1, MARK2P9,
MAT1A, MATK, MATN2, MATN4, MBNL1, MBP, MC3R, MCAM, MCC, MCEMP1, MCF2L-AS1, MCHR2, MCMDC2, MDFI, MDFIC, MDGA1, MDGA2, ME1, ME3, MECOM, MED22, MEDAG, MEF2B, MEGF11, MEI1,
MEIG1, MEIOB, MEOX2, MESP2, METTL24, MFAP1, MFAP2, MFNG, MFSD2B, MGC16275, MGC16703, MGC2889, MGLL, MIMS2, MINAR1, MIR1228, MIR1258, MIR125B1, MIR149, MIR152, MIR153-1, MIR155HG, MIR181C, MIR193A, MIR203A,
MIR203B, MIR210, MIR219A2, MIR219B, MIR2276, MIR3150A, MIR3197, MIR31HG, MIR345, MIR34B, MIR34C, MIR3649, MIR378D2, MIR4277, MIR4281, MIR4291, MIR4323, MIR4470, MIR4488, MIR4505, MIR4520-1, MIR4520-2, MIR4634, MIR4653, MIR4683,
MIR4708, MIR4716, MIR4734, MIR4740, MIR4783, MIR4792, MIR504, MIR539, MIR574, MIR663A, MIR889, MIXL1, MLF1, MLKL, MLLT10P1, MLNR, MMEL1, MMP28, MNS1, MOGAT1, MOGAT2, MOGAT3, MOXD1, MPG, MPP1,
MPPED1, MPZL2, MRAP2, MRC2, MROH5, MRPS25, MSRA, MST1P2, MSX2P1, MTARC2, MTMR6, MTNR1A, MTNR1B, MTSS1, MTSS2, MTUS1, MYH11, MYO10, MYO15B, MYO1B, MYO3A, MYO7A, MYOD1, MYRF, MYRIP,
MYZAP, NACC2, NALCN, NANOS3, NAP1L5, NAV1, NBL1, NBPF15, NCAM2, NCCRP1, NCMAP, NCR3LG1, NDFIP2, NDNF, NDP, NDRG1, NECAB1, NEFH, NEK3, NEK5, NELL1, NENF, NETO2, NEU4, NEURL1,
NEURL1B, NEUROG2, NFAM1, NFASC, NFATC2, NFKB2, NGF, NHLRC1, NIBAN1, NICOL1, NID1, NID2, NIM1K, NIPAL2, NIPSNAP3B, NIT2, NKAIN3, NKAIN4, NKAPL, NKD1, NKPD1, NKX6-2, NMBR, NMRAL1, NMU,
NMUR1, NOC3L, NOS1AP, NOXO1, NPAS1, NPAS2, NPB, NPBWR1, NPFFR1, NPHS2, NPL, NPNT, NPPB, NPPC, NPR1, NPR2, NPSR1, NPTX2, NPY2R, NPY4R, NPY5R, NR1I3, NR4A1, NRCAM, NRG1,
NRG3, NRGN, NRK, NRROS, NSMAF, NT5C2, NTMT2, NTN1, NTSR2, NUDT19, NXPE3, NXPH2, OAS3, OBP2B, OBSCN, ODAD2, OLFM1, OLFML2A, OLFML2B, ONECUT2, OPCML, OPLAH, OPRD1, OPRK1, OPRM1,
OR1I1, OSBPL6, OSR1, OTOP1, OTOP3, OTULIN, OXCT1, OXCT2, P2RX4, P2RX5, P2RX5-TAX1BP3, P2RX6, P2RX6P, P2RX7, P2RY6, P2RY8, P4HA3, PABPC1L2A, PACSIN1, PAG1, PAK3, PAK6-AS1, PALM2AKAP2, PALM3, PAPLN,
PAQR5, PAQR9, PARP15, PARP9, PAX8, PCDH17, PCDHB1, PCGF5, PCOLCE2, PCSK1, PCSK9, PDE10A, PDE1C, PDE8A, PDE8B, PDGFRL, PDK4, PDS5B, PDYN, PDZRN3, PDZRN4, PEAK3, PENK, PER2, PER3,
PERP, PFN4, PGCKA1, PGF, PGM5, PGM5-AS1, PGM5P2, PHACTR3, PHETA2, PHF19, PHF2, PHF20, PHF24, PHKA1, PHOX2A, PHYHIPL, PID1, PIEZO2, PIGX, PIGZ, PIK3CD, PINK1, PIP5K1B, PITPNM3, PKHD1L1,
PKP1, PLA2G7, PLAGL1, PLAUR, PLBD1, PLCB1, PLCE1, PLCL1, PLCXD3, PLD1, PLD5, PLEK2, PLEKHA1, PLEKHA2, PLEKHG1, PLEKHG3, PLK3, PLP2, PLPPR1, PLPPR4, PLS1, PLXDC1, PM20D2, PMEPA1, PNMA1,
PNMA3, PNMA8A, PNMT, PNPO, PODN, PODXL2, POGLUT3, POLR2M, PON1, POPDC1, POU2AF3, POU2F2, POU3F1, PP14571, PPA2, PPARG, PPFIA2, PPM1E, PPM1M, PPM1N, PPP1R13B, PPP1R14C, PPP1R36, PPP1R3G, PPP3CC,
PRDM1, PRDM16, PRECSIT, PRELID2, PREX1, PRICKLE1, PRIMA1, PRKAG2, PRKCB, PRKCE, PRKCH, PRLR, PRNP, PROK2, PRPH, PRR16, PRR18, PRR29, PRR35, PRRG4, PRRX2, PRSS23, PRUNE2, PRXL2A, PSKH2,
PSMA8, PSTPIP2, PTCH1, PTCH2, PTCHD4, PTGDR, PTGER2, PTGER3, PTGES, PTGES2, PTH1R, PTH2R, PTHLH, PTPN18, PTPN3, PTPN5, PTPRE, PTPRF, PTPRM, PTPRN, PTPRO, PTPRR, PTPRT, PTPRU, PTX3,
PVALEF, PVR, PYCARD, PYDC1, QPCT, QRFPR, RAB11FIP3, RAB20, RAB27B, RAB31, RAB37, RAB40C, RAB42, RAB4A, RAB6B, RAB6C, RAB6D, RAB9A, RAB9B, RAD51L3-RFFL, RALYL, RAMAC, RAMP1, RAMP2, RAP1GAP,
RAPGEF4, RARB, RARRES1, RASA4CP, RASEF, RASGEF1A, RASGEF1C, RASGRF2, RASL11A, RASL12, RASSF1, RASSF10, RBFOX1, RBM20, RBM43, RBP1, RBP5, RBP7, RBPJL, RDH13, REEP1, RELN, RELT, RERG, RET,
RETN, RETREG1, RFC1, RFLNA, RFPL2, RFX8, RGCC, RGMB, RGN, RGS10, RGS11, RGS16, RGS22, RHBDD1, RHBDL1, RHCG, RHOBTB1, RHOBTB3, RHOC, RHOD, RHPN2, RIBC2, RILPL1, RIMS4, RIPOR2,
RNF145, RNF152, RNF157, RNF175, RNF180, RNF182, RNF212, RNPEPL1, ROCK1P1, RPH3A, RPL10A, RPL23AP82, RPL7A, RPP25, RPRML, RPS6KL1, RRAD, RRAGD, RSPH4A, RSPO1, RSPO3, RSPO4, RTL4, RTL5, RTN1,
RUBCN, RUBCNL, RYR2, RYR3, S100A3, S100A6, SACK1B, SACK1F, SAMD10, SAMD12-AS1, SAP30L-AS1, SBSN, SBSPON, SCARA3, SCGB1C1, SCGB3A1, SCML2, SCN1B, SCNN1B, SCP2, SCT, SCUBE1, SCUBE2, SDC3, SDR16C5,
SEC14L2, SEC14L4, SEC31B, SEMA6C, SEMA7A, SEPHS2, SEPTIN3, SEPTIN8, SEPTIN9, SERHL2, SERPINB6, SERPINB9, SERPINE3, SERTAD4-AS1, SERTM1, SETBP1, SETD7, SEZ6, SEZ6L, SFRP4, SGIP1, SGK3, SGPP1, SH2B2, SH2D4A,
SH2D5, SH3BGRL2, SH3BP2, SH3GL2, SH3RF3, SHANK1, SHD, SHISA2, SHISA3, SHISA6, SHISAL2A, SHISAL2B, SHMT2, SHQ1, SHTN1, SIAH3, SIDT1, SKAP1, SLC10A4, SLC12A8, SLC13A5, SLC16A10, SLC16A11, SLC16A12, SLC16A14,
SLC16A2, SLC16A9, SLC1A1, SLC22A2, SLC22A23, SLC22A3, SLC22A31, SLC22A7, SLC24A3, SLC24A4, SLC26A4, SLC27A2, SLC27A6, SLC30A2, SLC30A3, SLC31A2, SLC34A2, SLC35C1, SLC35D2, SLC35D3, SLC35F3, SLC35F4, SLC35F6, SLC35G2, SLC37A2,
SLC38A3, SLC38A4, SLC46A1, SLC47A1, SLC4A10, SLC4A11, SLC4A3, SLC4A4, SLC5A5, SLC5A7, SLC5A8, SLC66A1LP, SLC6A3, SLC6A4, SLC7A10, SLC7A14, SLC7A2, SLC7A4, SLC7A6, SLC8A3, SLC9A2, SLC9A3-OT1, SLC9A5, SLC9B2, SLCO4C1,
SLCO5A1, SLIT1, SLIT2, SLK, SMAD9, SMARCD3, SMC1B, SMIM10, SMIM3, SMOC1, SMOC2, SMPDL3A, SMYD2, SNAI2, SNHG28, SNRK, SNTG1, SNX16, SNX31, SORCS1, SORCS3, SOWAHA, SOWAHB, SOX21, SOX30,
SP9, SPATA18, SPATA6L, SPATS1, SPDYA, SPEF2, SPHK1, SPHKAP, SPIB, SPNS2, SPOCK3, SPON1, SPRN, SPRYD7, SPSB1, SPTBN4, SQOR, SRD5A2, SRGAP1, SRGAP3, SRPX, SRSF12, SSBP4, SSPN, SSR4P1,
SST, SSTR5, ST3GAL1, ST6GALNAC2, ST8SIA3, STAC, STAG3, STAR, STARD8, STBD1, STEAP4, STK32A, STK32C, STKLD1, STMND1, STOX1, STUM, STX11, STX2, STXBP6, SUGCT, SULF2, SUSD1, SUSD3, SUSD4,
SVEP1, SVIL, SYBU, SYCE2, SYCN, SYCP1, SYK, SYN3, SYNC, SYNDIG1, SYNE1, SYNE2, SYNGR4, SYNPR, SYPL2, SYT2, SYT9, SYTL1, SYTL2, TACR1, TACSTD2, TAFA3, TAGLN2, TAMALIN, TAMM41,
TANC1, TBC1D1, TBC1D9, TBC1D9B, TBL1Y, TBXT, TCEA2, TCF15, TCL1A, TCP11, TDRD10, TDRD5, TDRD7, TEKT3, TEKTL1, TENT5A, TESC, TET2, TEX19, TEX26, TEX264, TEX30, TEX55, TEX56P, TFAP2C,
TFCP2L1, TGFBI, TGIF1, TGM2, THBD, THBS2, THBS4, THEM6, THRA, THRB, TICAM1, TIFA, TIMP3, TIPARP, TJP1, TLCD4-RWDD3, TLCD5, TLR2, TLR5, TM6SF1, TMC6, TMCO4, TMEFF2, TMEM105, TMEM106C,
TMEM108, TMEM117, TMEM130, TMEM131L, TMEM132C, TMEM132E-DT, TMEM145, TMEM151A, TMEM154, TMEM163, TMEM171, TMEM178A, TMEM196, TMEM200C, TMEM215, TMEM229A, TMEM255B, TMEM26, TMEM45B, TMEM51, TMEM51-AS1, TMEM61, TMEM62, TMEM63A, TMEM74B,
TMEM8B, TMOD2, TMSB4Y, TNC, TNFAIP2, TNFAIP3, TNFRSF10C, TNFRSF1B, TNFSF12, TNFSF12-TNFSF13, TNNI1, TOMM20L, TOMM5, TOX3, TP53I11, TPPP3, TRABD2A, TRAF5, TRANK1, TRH, TRHDE, TRIL, TRIM14, TRIM32, TRIM38,
TRIM72, TRPA1, TRPC3, TRPC5, TRPC6, TRPC7, TRPM4, TSHR, TSPAN11, TSPO, TSPYL5, TSSK3, TTBK1, TTC22, TTC33, TTC4, TTLL11, TTLL7, TTLL9, TTPA, TTYH2, TUBA4A, TUBA8, TUBB3, TUBGCP5,
TULP1, TYMP, UBASH3B, UBE2D4, UCP1, UGT8, UNC5B, URGCP, USH1C, USP18, UTF1, VAMP5, VASH1, VAT1L, VIM, VIPR2, VPS37B, VSIR, VSX1, VTRNA2-1, VWA2, VWA3B, VWDE, WDR36, WDR38,
WDR86, WHAMMP3, WIF1, WIPF1, WIPF3, WLS, WNT10A, WNT2, WNT2B, WNT3, WNT3A, XKR5, XKR9, XYLB, XYLT1, YBX3P1, ZAR1, ZC3HAV1, ZCCHC14, ZDHHC1, ZDHHC8BP, ZFP3, ZFP69, ZFPM2, ZFR2,
ZHX1, ZMYND10, ZMYND11, ZNF22, ZNF232, ZNF319, ZNF324, ZNF354B, ZNF365, ZNF382, ZNF385B, ZNF396, ZNF440, ZNF485, ZNF512B, ZNF529, ZNF600, ZNF781, ZNF783, ZNF800, ZNF804A, ZNF804B, ZP3, ZPBP2, ZSWIM5
